# protein-N-terminal amino-acid acetyltransferase activity

Organism: Mus musculus
Source: Gene Ontology annotations
Aspect: molecular function
Evidence codes: IBA biological aspect of ancestor; IEA electronic annotation; ISO sequence orthology; ISS sequence or structural similarity

Catalysis of the reaction: acetyl-CoA + an N-terminal L-alpha-aminoacyl-[protein] = CoA + H+ + N-terminal Nalpha-acetyl-L-alpha-aminoacyl-[protein].

Genes annotated directly (8):
- Txnl4a (thioredoxin-like 4A): enables, ISO
- Naa30 (N(alpha)-acetyltransferase 30, NatC catalytic subunit): enables, IEA; ISS; IBA; ISO
- Naa11 (N(alpha)-acetyltransferase 11, NatA catalytic subunit): enables, IEA; IBA; ISO
- Naa20 (N(alpha)-acetyltransferase 20, NatB catalytic subunit): enables, IBA
- Naa50 (N(alpha)-acetyltransferase 50, NatE catalytic subunit): enables, ISS; IBA; IEA; ISO
- Naa80 (N(alpha)-acetyltransferase 80, NatH catalytic subunit): enables, ISS; IBA; IEA; ISO
- Naa10 (N(alpha)-acetyltransferase 10, NatA catalytic subunit): contributes to, IEA; ISO | enables, IEA; ISS; IBA; ISO
- Naa60 (N(alpha)-acetyltransferase 60, NatF catalytic subunit): enables, IEA; ISS; IBA; ISO

Further genes annotated to more specific terms (2):
Naa40, Nat9

Identifier: GO:0004596
Synonyms: acetyl-CoA:peptide alpha-N-acetyltransferase activity; acetyl-CoA:peptide nalpha-acetyltransferase activity; nalpha-acetyltransferase activity; peptide alpha-N-acetyltransferase activity; protein N-terminal acetyltransferase activity
Parent terms: is a protein N-acetyltransferase activity
Child terms with annotated genes: protein-N-terminal-alanine acetyltransferase activity (2); protein N-terminal-methionine acetyltransferase activity (4); tubulin N-terminal-methionine acetyltransferase activity (1); protein N-terminal-serine acetyltransferase activity (3)
